geniculate ganglion VGLUT2 neuron, peripheral nervous system
Homo sapiens, Human Reference Atlas ASCT+B tables

Located in: geniculate ganglion
Organ: peripheral nervous system
References: Sato (2017) https://doi.org/10.1159/000470835; https://doi.org/10.1159/000470835

Protein markers (1):
- SLC17A6 (solute carrier family 17 member 6)
